# RUNX3 regulates CDKN1A transcription

Organism: Rattus norvegicus
Source: Reactome, Enrichment Map gene sets
Note: members projected from human orthologs

Genes (6):
Smad4, Tgfb1, Runx3, Smad3, Zfhx3, Tp53

Identifier: R-RNO-8941855.1
